PD231912
Homo sapiens, Probes & Drugs

Targets (7):
- FTL (ferritin light chain): biochemical pActivity 4.35
- MEN1 (menin 1): biochemical pActivity 5.45
- CREBBP (CREB binding lysine acetyltransferase): biochemical pActivity 5.35
- MAPT (microtubule associated protein tau): biochemical pActivity 4.75
- RORC (RAR related orphan receptor C): biochemical pActivity 4.95
- ALDH1A1 (aldehyde dehydrogenase 1 family member A1): biochemical pActivity 4.4
- KMT2A (lysine methyltransferase 2A): biochemical pActivity 5.45
